bone growth
Mus musculus, Gene Ontology annotations

The increase in size or mass of a bone that contributes to the shaping of that bone.

Identifier: GO:0098868
Parent terms: is a organ growth; part of bone development
Child terms with annotated genes: endochondral bone growth (33); intramembranous bone growth (1)
Aspect: biological process
Evidence codes: IEA electronic annotation; IMP mutant phenotype; ISO sequence orthology

Genes annotated directly (10):
- Smpd3 (sphingomyelin phosphodiesterase 3, neutral): acts upstream of or within, IMP PMID:17626887; IMP PMID:24585429
- Npr2 (natriuretic peptide receptor 2): involved in, IMP PMID:23065701; IMP PMID:29199951; IMP PMID:30249793
- Lep (leptin): involved in, IMP PMID:10660043
- Gusb (glucuronidase, beta): acts upstream of or within, IMP PMID:19375967; IMP (occurs in tibia) PMID:29747998
- Ostn (osteocrin): involved in, IEA; ISO
- Lepr (leptin receptor): involved in, IMP PMID:10660043
- Enpp1 (ectonucleotide pyrophosphatase/phosphodiesterase 1): involved in, IMP (part of multicellular organism growth) PMID:9541520
- Ifitm5 (interferon induced transmembrane protein 5): acts upstream of or within, IMP PMID:28880886
- Comp (cartilage oligomeric matrix protein): acts upstream of or within, IMP PMID:17588960
- Ext1 (exostosin glycosyltransferase 1): acts upstream of or within, IMP PMID:21185280

Further genes annotated to more specific terms (29):
- Matn1 (matrilin 1, cartilage matrix protein)
- Fbln5 (fibulin 5)
- Rara (retinoic acid receptor, alpha)
- Bnc2 (basonuclin zinc finger protein 2)
- Mmp13 (matrix metallopeptidase 13)
- Kdr (kinase insert domain protein receptor)
- Nppc (natriuretic peptide type C)
- Fosl2 (fos-like antigen 2)
- Tlr4 (toll-like receptor 4)
- Rarg (retinoic acid receptor, gamma)
- Msx2 (msh homeobox 2)
- Rarb (retinoic acid receptor, beta)
- Ctdspl2 (CTD small phosphatase like 2)
- Cer1 (cerberus 1, DAN family BMP antagonist)
- Sox9 (SRY (sex determining region Y)-box 9)
- Col9a1 (collagen, type IX, alpha 1)
- Evc (EvC ciliary complex subunit 1)
- Ift80 (intraflagellar transport 80)
- Thbs3 (thrombospondin 3)
- Ddr2 (discoidin domain receptor family, member 2)
- Atf2 (activating transcription factor 2)
- Ecm1 (extracellular matrix protein 1)
- Poc1a (POC1 centriolar protein A)
- Thbs1 (thrombospondin 1)
- Col27a1 (collagen, type XXVII, alpha 1)
- Cst5 (cystatin D)
- Tgfbr2 (transforming growth factor, beta receptor II)
- Stc1 (stanniocalcin 1)
- Zmpste24 (zinc metallopeptidase, STE24)
